# regulation of stress fiber assembly

Organism: Canis lupus familiaris
Source: Gene Ontology annotations
Aspect: biological process
Evidence codes: IBA biological aspect of ancestor; IEA electronic annotation

Any process that modulates the frequency, rate or extent of the assembly of a stress fiber, a bundle of microfilaments and other proteins found in fibroblasts.

Genes annotated directly (3):
- ASAP3 (ArfGAP with SH3 domain, ankyrin repeat and PH domain 3): involved in, IBA; IEA
- FHOD1 (formin homology 2 domain containing 1): involved in, IEA
- TSC1 (TSC complex subunit 1): involved in, IEA

Further genes annotated to more specific terms (40):
A0A8I3N0P9, A0A8I3NXL7, A0A8I3P6S3, ABL1, APOA1, ARAP1, ARHGAP28, ARHGEF10, ARHGEF10L, ARHGEF18, CARMIL1, CCDC88A, CGNL1, DLC1, EPHA1, FERMT2, FHOD3, GPR65, INPP5K, LIMCH1, LIMK1, LOC106558389, LPAR1, MYOC, NF2,
PFN1, PFN2, PFN3, PHLDB2, PPM1E, RAPGEF3, RGCC, RHOC, RHPN1, RHPN2, SERPINF2, SH3PXD2B, TESK1, TGFB3, WASF2

Identifier: GO:0051492
Synonyms: regulation of stress fibre formation
Parent terms: is a regulation of actin filament bundle assembly; is a regulation of actomyosin structure organization
Regulates: regulates stress fiber assembly
Child terms with annotated genes: positive regulation of stress fiber assembly (31); negative regulation of stress fiber assembly (11)
